basolateral plasma membrane
Xenopus laevis, Gene Ontology annotations

The region of the plasma membrane that includes the basal end and sides of the cell. Often used in reference to animal polarized epithelial membranes, where the basal membrane is the part attached to the extracellular matrix, or in plant cells, where the basal membrane is defined with respect to the zygotic axis.

Identifier: GO:0016323
Parent terms: is a plasma membrane region; part of basal plasma membrane
Aspect: cellular component
Evidence codes: IEA electronic annotation; ISS sequence or structural similarity

Genes annotated directly (5):
- spef1.S (sperm flagellar 1 S homeolog): located in, ISS
- dstyk.S (dual serine/threonine and tyrosine protein kinase S homeolog): located in, ISS; IEA
- slc16a12.S (solute carrier family 16 member 12 S homeolog): located in, ISS; IEA
- kcnq1.L (potassium channel, voltage gated KQT-like subfamily Q, member 1 L homeolog): located in, ISS; IEA
- slc46a1.L (solute carrier family 46 (folate transporter), member 1 L homeolog): is active in, ISS | located in, IEA

Genes annotated directly: located in, IEA (87):
abcc10.L, abcc4.L, abcc5.L, adcy8.L, adcy8.S, anxa1.2.L, anxa1.2.S, anxa1.L, anxa1.S, aqp2.L, aqp2.S, aqp3.L, aqp3.S, aqp4.L, aqp8.L, aqp8.S, atp2c2.L, atp2c2.S, cd81.L, cd81.S, cxadr.L, cxadr.S, dio1.L, hephl1.L, kcnj16.L,
kcnj16.S, kcnq1.S, lin7b.L, lin7c.2.L, lin7c.L, nlrc3.L, nod1.S, nod2.L, palm.L, palm.S, pkd2.L, plpp3.L, plpp3.S, rhbg.L, rhbg.S, slc16a1.L, slc16a1.S, slc16a10.L, slc16a10.S, slc16a2.L, slc16a2.S, slc16a3.L, slc16a3.S, slc16a6.L, slc16a6.S,
slc16a7.L, slc16a7.S, slc17a5.L, slc17a5.S, slc19a1.L, slc22a2.L, slc22a6.S, slc22a8.S, slc29a1.L, slc29a1.S, slc29a2.L, slc31a1.L, slc31a1.S, slc39a14.L, slc39a14.S, slc40a1.L, slc40a1.S, slc43a2.L, slc43a2.S, slc4a1.L, slc4a1.S, slc4a4.L, slc4a4.S, slc4a7.L, slc4a7.S,
slc4a8.S, slc4a9.L, slc5a3.L, slc5a3.S, slc6a12.L, slc7a8.L, slc7a8.S, slc9a1.L, slc9a1.S, slco1b3.L, slco1b3.S, vsig8.L
